KEGG_ARGININE_AND_PROLINE_METABOLISM
Homo sapiens, MSigDB 2026.2.Hs, KEGG legacy pathways

Arginine and proline metabolism

Exact source: hsa00330

Members (54):
- ACY1 (aminoacylase 1)
- AGMAT (agmatinase (putative))
- ALDH18A1 (aldehyde dehydrogenase 18 family member A1)
- ALDH1B1 (aldehyde dehydrogenase 1 family member B1)
- ALDH2 (aldehyde dehydrogenase 2 family member)
- ALDH3A2 (aldehyde dehydrogenase 3 family member A2)
- ALDH4A1 (aldehyde dehydrogenase 4 family member A1)
- ALDH7A1 (aldehyde dehydrogenase 7 family member A1)
- ALDH9A1 (aldehyde dehydrogenase 9 family member A1)
- AMD1 (adenosylmethionine decarboxylase 1)
- AOC1 (amine oxidase copper containing 1)
- ARG1 (arginase 1)
- ARG2 (arginase 2)
- ASL (argininosuccinate lyase)
- ASS1 (argininosuccinate synthase 1)
- AZIN2 (antizyme inhibitor 2)
- CKB (creatine kinase B)
- CKM (creatine kinase, M-type)
- CKMT1A (creatine kinase, mitochondrial 1A)
- CKMT1B (creatine kinase, mitochondrial 1B)
- CKMT2 (creatine kinase, mitochondrial 2)
- CPS1 (carbamoyl-phosphate synthase 1)
- DAO (D-amino acid oxidase)
- GAMT (guanidinoacetate N-methyltransferase)
- GATM (glycine amidinotransferase)
- GLS (glutaminase)
- GLS2 (glutaminase 2)
- GLUD1 (glutamate dehydrogenase 1)
- GLUD2 (glutamate dehydrogenase 2)
- GLUL (glutamate-ammonia ligase)
- GOT1 (glutamic-oxaloacetic transaminase 1)
- GOT2 (glutamic-oxaloacetic transaminase 2)
- LAP3 (leucine aminopeptidase 3)
- MAOA (monoamine oxidase A)
- MAOB (monoamine oxidase B)
- NAGS (N-acetylglutamate synthase)
- NOS1 (nitric oxide synthase 1)
- NOS2 (nitric oxide synthase 2)
- NOS3 (nitric oxide synthase 3)
- OAT (ornithine aminotransferase)
- ODC1 (ornithine decarboxylase 1)
- OTC (ornithine transcarbamylase)
- P4HA1 (prolyl 4-hydroxylase subunit alpha 1)
- P4HA2 (prolyl 4-hydroxylase subunit alpha 2)
- P4HA3 (prolyl 4-hydroxylase subunit alpha 3)
- PRODH (proline dehydrogenase 1)
- PRODH2 (proline dehydrogenase 2)
- PYCR1 (pyrroline-5-carboxylate reductase 1)
- PYCR2 (pyrroline-5-carboxylate reductase 2)
- PYCR3 (pyrroline-5-carboxylate reductase 3)
- SAT1 (spermidine/spermine N1-acetyltransferase 1)
- SAT2 (spermidine/spermine N1-acetyltransferase family member 2)
- SMS (spermine synthase)
- SRM (spermidine synthase)
